IGFBP6 (Homo sapiens): relations recorded in curated interaction databases

IGFBP6 interacts with AGO4 (BioGRID) [PMID 33961781]; ALPP (IntAct/BioGRID) [PMID 32296183]; ANKRD11 (IntAct/BioGRID) [PMID 32296183]; AQP1 (IntAct/BioGRID) [PMID 32296183]; ATF2 (BIND) [PMID 15546613]; BCL6 (BIND) [PMID 15531890]; C1orf74 (IntAct/BioGRID) [PMID 32296183]; CALCB (BioGRID) [PMID 33961781]; CCDC116 (IntAct/BioGRID) [PMID 32296183]; CCDC28A (BioGRID) [PMID 32296183]; CCNC (BioGRID) [PMID 33961781]; CDIPT (IntAct/BioGRID) [PMID 32296183]; CDK19 (BioGRID) [PMID 28514442, 33961781]; CREB5 (IntAct/BioGRID) [PMID 32296183]; CREBBP (BIND) [PMID 15616580]; E2F1 (BIND) [PMID 11799066, 11799067]; E2F4 (BIND) [PMID 11799066, 11799067, 15525513, 15782160]; EFEMP1 (IntAct/BioGRID) [PMID 32296183]; EFEMP2 (IntAct/BioGRID) [PMID 32296183]; ELP3 (BIND) [PMID 15616580]; ENKD1 (IntAct/BioGRID) [PMID 32296183]; EPDR1 (IntAct/BioGRID) [PMID 32296183]; FOXO3 (BIND) [PMID 15084260]; GAS8 (IntAct/BioGRID) [PMID 32296183]; GET3 (IntAct/BioGRID) [PMID 32296183].
IGFBP6 interacts with H3-3A (BIND) [PMID 15616580]; H3-3B (BIND) [PMID 15616580]; H3-4 (BIND) [PMID 16025112]; H4C1 (BIND) [PMID 15616580]; H4C11 (BIND) [PMID 15616580]; H4C12 (BIND) [PMID 15616580]; H4C13 (BIND) [PMID 15616580]; H4C14 (BIND) [PMID 15616580]; H4C15 (BIND) [PMID 15616580]; H4C16 (BIND) [PMID 15616580]; H4C2 (BIND) [PMID 15616580]; H4C3 (BIND) [PMID 15616580]; H4C4 (BIND) [PMID 15616580]; H4C5 (BIND) [PMID 15616580]; H4C6 (BIND) [PMID 15616580]; H4C8 (BIND) [PMID 15616580]; H4C9 (BIND) [PMID 15616580]; IGF1 (BIND/HPRD) [PMID 7683646, 10407151]; IGF2 (BIND/BioGRID/HPRD) [PMID 7683646, 10407151, 33961781]; JUN (BIND) [PMID 15546613]; KMT2A (BIND) [PMID 15960974]; KRTAP10-8 (IntAct/BioGRID) [PMID 32296183]; KRTAP5-7 (IntAct/BioGRID) [PMID 32296183]; KRTAP5-9 (IntAct/BioGRID) [PMID 32296183]; MBD3 (IntAct/BioGRID) [PMID 32296183].
IGFBP6 interacts with MEIS2 (IntAct/BioGRID) [PMID 32296183]; MSGN1 (IntAct/BioGRID) [PMID 32296183]; MYC (BIND) [PMID 12857727]; MYCBP2 (IntAct/BioGRID) [PMID 21653829]; NCALD (IntAct/BioGRID) [PMID 32296183]; NCOR1 (BIND) [PMID 15531890]; NCOR2 (BIND) [PMID 15531890]; PITX1 (BIND) [PMID 15960973]; PLEKHA7 (IntAct/BioGRID) [PMID 32296183]; POU4F2 (IntAct/BioGRID) [PMID 32296183]; PPP2CA (BioGRID) [PMID 33961781]; PPP3CC (IntAct/BioGRID) [PMID 28514442, 33961781]; PPP3R1 (IntAct/BioGRID) [PMID 28514442, 33961781]; PSMG3 (IntAct/BioGRID) [PMID 28514442, 33961781]; PSMG4 (BioGRID) [PMID 33961781]; RABGGTB (IntAct/BioGRID) [PMID 32296183]; RANBP10 (IntAct/BioGRID) [PMID 32296183]; RBL2 (BIND) [PMID 15525513]; SDCBP (IntAct/BioGRID) [PMID 32296183]; SGTA (IntAct/BioGRID) [PMID 32296183]; SMARCA4 (BIND) [PMID 15616580]; SMARCA5 (BIND) [PMID 15616580]; SMCP (IntAct/BioGRID) [PMID 32296183]; SP1 (BIND) [PMID 15550242]; SSRP1 (BIND) [PMID 15616580].
IGFBP6 interacts with STAT5A (BIND) [PMID 15735688]; TCAF2 (IntAct/BioGRID) [PMID 28514442, 33961781]; TF (HPRD) [PMID 11297622]; TP53 (BIND) [PMID 15735750, 15897882, 16009130]; TRPC4AP (BioGRID) [PMID 33961781]; UBAC1 (IntAct/BioGRID) [PMID 32296183]; UBQLN1 (IntAct/BioGRID) [PMID 32296183]; UBQLN2 (IntAct/BioGRID) [PMID 32296183]; UBQLN4 (IntAct/BioGRID/HPRD) [PMID 16713569]; USP7 (BioGRID) [PMID 33961781]; ZNF417 (IntAct/BioGRID) [PMID 32296183]; ZNF587 (IntAct/BioGRID) [PMID 32296183].